GO term: androstan-3-alpha,17-beta-diol dehydrogenase (NAD+) activity
Species: Bos taurus
Database: Gene Ontology annotations
Description: Catalysis of the reaction: NAD+ + androstan-3-alpha,17-beta-diol = 17-beta-hydroxyandrostan-3-one + NADH + H+.
Identifier: GO:0047044
Parent terms: is a steroid dehydrogenase activity, acting on the CH-OH group of donors, NAD or NADP as acceptor
Aspect: molecular function
Evidence codes: IBA biological aspect of ancestor; IEA electronic annotation; ISS sequence or structural similarity

Genes annotated directly (6):
- AKR1C3: enables, IEA
- AKR1C4 (aldo-keto reductase family 1, member C4 (chlordecone reductase; 3-alpha hydroxysteroid dehydrogenase, type I; dihydrodiol dehydrogenase 4)): enables, IEA
- DHRS9 (dehydrogenase/reductase 9): enables, IEA; ISS; IBA
- HSD17B10 (hydroxysteroid 17-beta dehydrogenase 10): enables, IEA
- HSD17B6 (hydroxysteroid 17-beta dehydrogenase 6): enables, IEA; ISS
- RDH5 (retinol dehydrogenase 5): enables, IEA; ISS
